Transcription factor: GPBP1 (GC-rich promoter binding protein 1)
Species: Homo sapiens
Database: ChEA3 tissue library, heart
Content: genes co-expressed with the factor in samples of this tissue

Co-expressed genes (300):
PPP4R3A, KMT5B, MAPK8, RP11-382A20.3, CCNT2, RBM27, MSL2, FMR1, CRNKL1, ELF2, ATL2, TFAM, AASDH, PRPF39, RSBN1, U2SURP, FBXO45, MED17, MTPAP, UBE2D3, CEP57, DEK, ICE2, RBM26, USP1,
NUDT21, PWWP2A, PPP1CC, MRPL42, SF3B1, YIPF6, THAP12, RNF168, CWC22, ING3, PDS5B, ZNF138, RRP15, VPS54, KIAA1143, GPATCH2, AEBP2, LARP1B, YTHDC1, C11orf58, RNF138, PIBF1, TPP2, THUMPD1, SNRNP48,
CNOT7, ESCO1, ITGB3BP, CEP162, SMAD5, LRPPRC, GPALPP1, RBPJ, PRPF38A, NUP58, KBTBD2, NAA16, MIS18BP1, ABHD17B, ANP32E, THOC1, DZIP3, SUDS3, FAM135A, ZBTB10, IREB2, ANGEL2, RPAP3, DDX18, CSTF1,
ZNF326, EEF1AKMT2, LRRCC1, LZIC, BLOC1S5, PHF20, FANCL, PRPF40A, ALG6, CXADR, PPIL4, ZNF644, RLIG1, RBAK, MYNN, ZNF207, SPIN1, MAP2K4, PRMT9, LRRC40, PPIG, HDIP1, EPC2, WDR75, DCLRE1A,
TAF5, INTS2, SCYL3, GUF1, ARMC8, ZNF770, CEP44, PPWD1, GMPS, BCLAF1, SPATA7, PMS1, LONRF1, YOD1, PAN3, ZNF12, CEP95, ZBED8L, CACUL1, KCTD3, PRP4K, ZNF606, USP7, EXOC5, ARID4B,
PTBP2, DDX52, BMPR1A, KLHL23, ZNF518B, HNRNPR, SREK1IP1, ZNF678, CELF1, MTF2, ATG5, SWT1, NAA30, POLR2D, TRIM23, GTF3C3, GXYLT1, TOPBP1, ETNK1, BRD7, KBTBD7, CNOT9, RAB33B, SUB1, WDR20,
ACTR8, SMU1, SP4, WDR48, RFX3, CPSF6, TOPORS, WAPL, SIKE1, HAUS6, OTUD3, SUV39H2, ZNF480, GPRASP3, SLX4IP, ZNF451, SMARCAD1, ZNF507, NAA35, ARL14EP, TOP2B, MIER3, LIN54, VEZF1, FUBP1,
ZNF195, SACM1L, CNOT6, SUZ12, MRPL3, RBM12, XRCC5, FXR1, NKAPD1, ICE1, POLR1F, MAP3K7, ABI2, CGGBP1, ATG4C, CEP290, AGFG1, WDR35, ZDHHC17, ZNF836, GCFC2, NUP35, HAT1, ZMYM1, TADA1,
ZNF721, DNAJC21, BAG4, ARMC1, ZNF681, RUFY3, ZFP82, CEP70, GMCL1, CENPC, EIF3E, SRFBP1, ZBTB33, CEP43, UFL1, MLH3, RALGPS2, ARL5A, TRMT11, ZNF226, DCAF10, ZNF184, DBR1, TMED8, ZNF33A,
FAM76B, DUS4L, TMEM33, SEC24B, ZNF107, SAXO6, VAPA, DNAJC2, LTN1, ZFP62, SELENOI, NUCKS1, EMSY, BKGD, RANBP2, BTBD7, TAF9B, ZNF614, ZNF426, RAD21, DYRK1A, MBTD1, MED7, ZFYVE16, NET1,
MAGI3, EXOSC2, TIA1, ARHGAP12, RPP30, KLHL15, PRMT3, NUFIP2, ZNF146, MIOS, IFT88, CAPN7, CASD1, MPHOSPH9, WAC, UBXN7, NADK2, SAV1, STYX, TCERG1, HSF2, ZBTB44, ETAA1, ODR4, TSN,
ERI2, C9orf72, ZBTB34, LIN52, WDR5B, RNGTT, TADA2A, ZNF84, SMC3, ZFP14, TEFM, FLVCR1, PJA2, TUT4, TENT4B, ZFAND1, EXOSC9, YME1L1, OARD1, MFHAS1, PSMC6, ZMYM5, RLF, SENP2, SNX5
